# IRX6 (iroquois homeobox 6)

Organism: Homo sapiens
Source: ChEA3, ARCHS4 co-expression library
Content: the 300 genes whose expression follows the factor's most closely across public RNA-seq samples

Co-expressed genes (300):
TRARG1 PLIN1 AQP7 CIDEA LIPE SEMA3G GPD1 LEP CIDEC AOC3 GPIHBP1 PLIN4 PNPLA2 DGAT2 BTNL9 CHRDL1 GYG2 KCNIP2 ADIPOQ CD300LG SORBS1 THRSP TNS1 HSPB6 ECM2
RETSAT LPL NPR1 FABP4 PALMD LCE3B ITIH5 FZD4 ACACB TNS2 PLAAT5 PCOLCE2 GPAM HSPA12B SOX17 KRT79 ADIRF ITGA7 ALDH2 AWAT2 ADH1B BOK FHL1 GSN DEFB132
DPT ELOVL3 AGPAT2 CD36 EGFL6 SPRR4 C1QTNF1 CLEC3B PSAPL1 ANGPTL2 MCAM CEBPA DGAT2L6 CST6 MEOX1 MYO1C NANOS3 AQP7P1 RAPGEF3 VEGFB RBP7 PPP1R1A COL15A1 PLAAT3 AWAT1
TNMD ADCY6 ADCY4 PHLDB1 MGLL FMOD ACO1 MYZAP CD81 PHLDA3 PLPP1 CCDC3 ADRA2A SNCG PALM2AKAP2 SLC19A3 AIFM2 SOD3 SYNPO SIK2 KANK3 GPX4 CYGB CHCHD10 HSPB7
ZNF219 ZBTB47 PLAC9 AADACL3 NOTCH4 FBLN2 SORBS3 MRAS LGALS12 LAMA4 DDR2 PTGER3 MAP3K6 TBX1 G0S2 EHD2 EPHX1 RHOQ ALOX15B PM20D1 HOMER2P2 AQP7P2 VKORC1L1 TNN PPARG
NHERF2 FAM187B SPATA3 PRR30 MAP7D1 GARIN5B CFD FMO2 GHR RDH5 GOLGA6L7 GOLGA6L22 SLIT3 RNF151 TESK1 AKAP1 PCSK4 TBC1D28 CCDC188 ABLIM3 CCHCR1 PC LAMB2 KIF1C SPATA31A1
KIF2B C2CD2 SPATA31F1 GOLGA6L3P EPAS1 CRTAP GABRE TSPAN9 GOLGA6L2 DNAJB8 GOLGA6D TXNDC2 CYBRD1 CNOT12 GARIN6 CASP14 S100A1 SPPL2C TPPP2 GARIN3 SH3D19 SMO ACTRT2 PTPRM CTIF
CFAP144P1 TSSK2 LVRN BSG STPG3 CALML3 TNNI3 CRYAB ALDH3B2 SPATA31D5P SPATA31D1 DOCK6 ADAM6 PFKFB3 CYB5R3 MYH7B NEURL1B CLMP PFKFB1 H1-7 FAH CCL14 ADAMTS15 GOLGA6L5P ACTL7B
SOX18 GOLGA6L6 UBQLN3 ECHDC3 SMCP MRAP SRRM5 GOLGA6L10 HOMER2P1 TSKU COL23A1 SLC22A31 CAV2 CD151 SPATA31C2 TRIM42 PRM3 CCDC185 GARIN1B CES1 MMRN2 KRT74 SPATA31A3 TBC1D3B TMEM37
AQP1 CALB2 CAVIN1 TBC1D3P2 UTF1 H1-9P CRAT CCDC196 PPP1R12C SPANXN5 MROH5 ACSL1 GOLGA6B DUSP21 TSPAN15 BTBD6 ACSS2 RAB15 SHANK3 MTARC1 CABS1 VWA1 CIMAP1D LZTS2 TBC1D16
SLC25A1P3 PKDCC ACSBG2 SPATA31D3 GTF2IP20 TMCO5B VN1R32P CASKIN2 CCDC54 ODF1 MYL2 EVX2 TMEM191B CDC42EP4 LRP3 BPIFA3 PRXL2A LY6G6C TLN2 PRM2 GOLGA2P6 PRELP ASPH LGALS7B NPIPB4
MYBPC3 UBQLNL TBC1D3P1 SPTBN1 FADS2 GDPD5 TMEM191C AVPR2 ABCA8 ST6GALNAC2 CCM2L ROBO4 KLRG2 RAMP2 UBL4B SPATA31E1 TNP1 OR2H1 GARIN4 TCP11 COX7A1 SPATA31A5 SPATA31F2P TMEM191A CALML5
